# peptide histaminyltransferase activity

Organism: Mus musculus
Source: Gene Ontology annotations
Aspect: molecular function
Evidence codes: IEA electronic annotation; ISO sequence orthology; ISS sequence or structural similarity

Catalysis of the reaction: histamine + L-glutaminyl-[protein] = 5-histaminyl-L-glutamyl-[protein].

Genes annotated directly (1):
- Tgm2 (transglutaminase 2, C polypeptide): enables, ISS; IEA; ISO

Identifier: GO:0120299
Parent terms: is a acyltransferase activity, transferring groups other than amino-acyl groups
